Organism: Homo sapiens
Source: Harmonizome dataset TargetScan Predicted Nonconserved microRNA Targets
Set type: microRNA
Association: target gene-microRNA associations predicted using nonconserved miRNA seed sequences
Measurement: association by computational motif search

Genes (582):
KIF14, FEZ1, CRADD, ZNF397, PATE2, ZBTB37, KIF6, KDM5A, PIGH, SLC9A8, P2RY10, BEST4, CD48, COX11, NXPE4, PRDM7, IGF2BP3, EPPIN-WFDC6, TDRD10, ZYG11A, ZSCAN18, FAM110B, PEX10, CTXN2, CPXCR1,
UNC79, TLCD1, SERPINA11, TMOD1, B4GALT7, AKR1C3, PON1, LRTM1, SPTBN1, RUNX1T1, MMP1, LZTS3, SLC4A8, SKA2, RUFY2, TNKS, TMEM139, DNAH6, S1PR2, LIX1, DTNBP1, STC2, WDR6, TTC39C, SUV39H1,
SLC27A4, FMNL3, CTNNA3, ZNF586, PCDHB4, MAP3K6, ARHGDIB, BPGM, SSTR2, DIRAS3, PLEKHB2, DELE1, LMAN2L, PPP2R2C, CD247, GLE1, YIF1B, CSAG1, CFAP97, GPRIN3, TRIP11, BTBD18, RAMP3, MYOG, PRPF38A,
ZBED4, MRPS2, LTBP2, SLC35D4, PAF1, PMF1, GTF3C1, GPATCH3, LRTOMT, ASB6, GCNT1, LRATD2, CD300LF, CRACDL, NRAP, MARCHF8, MYBPH, PRDM2, EIF2B5, ARB2A, TSPAN11, QSOX2, TAF7L, EIF3I, TMEM130,
GCSAML, SCNN1B, CSAG3, CRIP3, TBC1D5, RAD52, MORN4, ERCC1, MACF1, KLHL22, ZNF75D, DPY19L1, ZNF37A, COL6A2, DHRS4L1, SLC7A4, MARCHF2, SH2D3A, ZNF483, KANK4, GPRIN1, CAMKK1, PRR34, PECR, KY,
ADRA2B, SSH3, KCNK13, OASL, DHRS4, C1QTNF8, COL17A1, AMPD3, HOMEZ, CHCHD4, GCSAM, IRX4, TRPV2, SLC2A11, C10orf55, CD300A, RASD2, TAPT1, AKAP7, QNG1, MCCD1, CD244, GPI, SYNGR1, BCAT2,
UBE2F, GNB4, ATP8B4, UBOX5, KCNH1, CEP19, PPEF1, FSTL4, PARP14, NFAM1, MC2R, KCTD5, TMIGD2, PRDM15, GPA33, TMEM222, DDX20, NABP1, CLIP1, PCDHA10, EXOC3L4, ID1, IST1, SIGLEC11, MKLN1,
CSF1, PCDHAC1, PCDHA13, PCDHA12, PYCR3, PCDHA9, PCDHA8, PCDHA4, PCDHA7, MIP, PCDHA6, PCDHA1, PCDHA3, PCDHA2, AIMP2, LSM10, PCDHAC2, CARF, PPP1R26, PCDHA5, LRRC8A, TPRA1, STING1, GPR55, PCDHA11,
EAF1, TRIM9, CD5, SERAC1, OPRM1, IFT88, COL23A1, NEMF, ZSCAN29, PSRC1, FMO2, GPR35, PCBD2, ALG10, VAV2, LIN52, USP40, VSTM4, CREBZF, ITGB5, SLC25A10, ANKRD39, SLC39A3, AKAP8, LOC100130705,
RHBDF1, EDA, RNF169, UBE2L6, CLXN, KDELR3, ADCY7, DHRS4L2, EHHADH, CES2, GAB4, AGTRAP, ELF3, HAS1, TRMT61A, DDX43, LDHD, KLF15, PRAF2, COL2A1, PAPOLG, RAB17, AJUBA, ZBTB47, DPP9,
SACK1H, PPP3R1, RIC3, AOPEP, SIM1, GMCL1, ATF7IP2, B3GALT6, CDK9, TMEM9, NAGA, C1QL2, ABHD14A, AHNAK, BHLHE41, USH1G, ENPP7, ABCB10, LRRC55, SLC46A1, FAM3A, LINC01465, DIO2, CCDC69, FGFRL1,
SLC6A12, NUDT21, CST9, INPP5K, FHDC1, CYREN, FANCE, ZBED1, VWF, DGAT1, CHST3, ZNFX1, REV1, CEMIP, CHKB, KLF6, FAM20B, TBC1D14, TBC1D2B, MYRIP, ZNF300, ASTN1, KATNBL1, AQP5, HSPA12B,
SOS2, ZNF500, WDR45, SEPTIN5, MICOS10-NBL1, CFLAR, RPAIN, SLC38A12, HECTD3, NUDT2, ACTBL2, SEMA3G, C16orf54, NCBP2, PLXND1, CHORDC1, SEPTIN3, NBL1, CBX2, BCCIP, CLK3, RBM12, STAT1, CYBC1, WWC3,
LINC03040, ARL10, HIP1, MST1R, TIGD7, RAC2, NAT9, ESRRA, R3HDM1, CACNA1D, ZNF714, NT5DC3, CLPB, RHOBTB2, RTF1, COL24A1, ZNF576, PLCB2, TMEM164, MRAS, TMBIM4, C22orf46P, ABCB5, GPR85, STOM,
RGPD3, ZNF786, SPATA13, CLEC12A, ANO1, C20orf203, FMOD, RSRC2, SLC22A10, AKAP6, MAP1A, HDAC5, CTDSP2, TXNRD2, ZNF319, AIMP1, FKBP10, PYROXD1, HHAT, GRAMD4, CCDC85C, CD8A, FRMD7, EPOR, PARM1,
H2AJ, ICMT, BAIAP3, TADA2B, PLXNC1, MORC4, NSD1, STK16, UTP3, STAM2, ZNF587B, ADGRA2, TMEM203, SYT1, RBM23, ZNF181, SYTL3, PRPH2, DNAJB7, GRIK3, KLB, NT5E, MTF1, UBN2, BRF1,
BMERB1, GORAB, PABPN1L, FZR1, JAZF1, NPC1L1, TIFA, P2RX5, CTNND2, ACTR3C, RUNDC1, RNF222, DDX19A, SIN3A, STAMBPL1, UBN1, POLR2D, MBTD1, FAXDC2, CNOT6, TSEN2, ZNF540, SIGLEC15, PHF21A, BCL2L1,
SCAMP1, EEIG1, GPHRA, GPHRB, VPS13D, SF3A1, RAG2, ZDHHC5, LIMS1, RIPOR2, RASL12, LTB4R, PASK, DUSP16, ZBED11, SPATC1L, GOLGA2, UNC119B, HYPK, PTCD1, MPST, PALD1, FARSB, ADCYAP1R1, ATP5MF-PTCD1,
SDC1, GALNT14, JOSD1, KCNE1, NRSN1, TEKT4P2, LRP11, ZDHHC2, PSAPL1, POLR3A, ALG10B, TMEM216, TRHDE, TIMP3, NAP1L5, TNFAIP1, TRIP13, SYTL5, MIR1915HG, CCNC, WT1, FGF19, MFAP3, SPNS3, CASP3,
ABHD2, NCAPH, TTC7A, SLFN13, MPRIP, PIPOX, LUZP1, CLDN19, FKBP5, FAM20A, MGME1, DNAJC13, ALDH1A2, ARV1, STKLD1, ZNF329, KCNS2, MICU2, KLF17, CATSPERT, SLC6A15, DIXDC1, IL21R, RHO, MMACHC,
ADAM12, SIAE, RAB36, ST6GALNAC1, POLG, GCC2, IL23R, MSANTD2, CCNI2, PCSK2, NLGN4Y, FAM114A2, SNPH, GREM2, SNX18, AGPAT2, MFN1, SPCS2, TMEM230, PSMB11, POU6F1, ALOX15B, TIGD2, SKAP2, PCYT2,
NEK5, HROB, PDGFRB, THUMPD1, ZNF385B, GLG1, RBM14, PIGX, CTXN3, ARHGEF4, SON, PRR11, CCBE1, DNALI1, BORCS7, USP32, KLHL8, SGK2, PLEKHS1, SLC4A1AP, PPIP5K1, RGPD6, TMPRSS11B, GGCX, ATP6V1A,
POLD4, TIMM29, PSD2, GRAMD2A, SACK1E, LCLAT1, SKA3, SLC6A13, AMFR, VSIG4, NCOA7, ARPC5, B3GALT1, TAT, PCM1, RGPD5, FBXO45, ZNF599, ZNF428, MYLK3, FAM234A, PRNP, AHRR, SLC25A11, PLA2G2D,
UBAC2, RAB14, TTF1, RAB11FIP2, RGPD8, ANXA11, FGF14

Gene list: hsa-miR-3176
Link: http://www.targetscan.org/cgi-bin/targetscan/vert_70/targetscan.cgi?mirg=hsa-miR-3176
